Organism: Homo sapiens
Source: Probes & Drugs

Targets (5):
- ADRA1A (adrenoceptor alpha 1A): cellular pActivity 4.65
- CHRM1 (cholinergic receptor muscarinic 1): cellular pActivity 4.7
- SLC5A1 (solute carrier family 5 member 1): inhibitor; biochemical pActivity 5.73
- SLC5A2 (solute carrier family 5 member 2): inhibitor, modulator; biochemical pActivity 8.13; cellular pActivity 8.13; drug target
- SLC6A3 (solute carrier family 6 member 3): biochemical pActivity 5.11

Compound: Ipragliflozin
